GO term: ModE complex
Species: Escherichia coli K-12
Database: Gene Ontology annotations
Description: A dimeric protein complex containing two ModE subunits. Binds directly to DNA to regulate transcription, and is involved in (positively and negatively) regulating various aspects of molybdenum metabolism.
Identifier: GO:1990198
Synonyms: ModE dimer
Parent terms: is a transcription regulator complex; part of cytosol
Aspect: cellular component
Evidence codes: IPI physical interaction

Genes annotated directly (1):
- modE (DNA-binding transcriptional dual regulator ModE): part of, IPI PMID:11259434
